Organism: Mus musculus
Source: Enrichr library MGI Mammalian Phenotype 2017
Set type: genes associated with a phenotype

Genes (39):
Abca1, Abcg5, Acadm, Acadvl, Acan, Alpk3, Cav3, Chd2, Csrp3, Des, Dmd, Dtna, Ecsit, Gaa, Gla, Hadhb, Hey2, Irx4, Klf15, Lama4, Ltbp4, Med30, mt-Co1, Mybpc3, Myh6,
Myo6, Myoz2, Odad2, Pold1, Ppara, Ppp1r13l, Rfx3, Ryr2, Sgcb, Sgcd, Sirt7, Trim37, Uvrag, Wars2

Set: MP:0005330 cardiomyopathy
